GO0015095 magnesium ion transmembrane transporter activity
Mus musculus, miEAA, miRWalk GO mature

microRNAs (11):
mmu-miR-19b-3p, mmu-miR-9-5p, mmu-miR-34b-5p, mmu-miR-340-5p, mmu-miR-297a-5p, mmu-miR-362-5p, mmu-miR-15a-5p, mmu-miR-17-5p, mmu-miR-30e-5p, mmu-miR-136-5p, mmu-miR-181a-5p
